# ICD10:F0

Organism: Homo sapiens
Source: DISEASES (Jensen lab), knowledge channel; confidence from 1 to 5

Genes annotated directly (7):
- APOE (apolipoprotein E): confidence 4, AmyCo; UniProtKB-KW | confidence 5, MedlinePlus
- APP (amyloid beta precursor protein): confidence 4, AmyCo; UniProtKB-KW | confidence 5, MedlinePlus
- CTSD (cathepsin D): confidence 4, AmyCo; UniProtKB-KW
- MAPT (microtubule associated protein tau): confidence 4, AmyCo; UniProtKB-KW | confidence 5, MedlinePlus
- PSEN1 (presenilin 1): confidence 5, MedlinePlus | confidence 4, UniProtKB-KW
- PSEN2 (presenilin 2): confidence 5, MedlinePlus | confidence 4, UniProtKB-KW
- SNCA (synuclein alpha): confidence 4, AmyCo; UniProtKB-KW | confidence 5, MedlinePlus

Genes annotated directly: confidence 4, UniProtKB-KW (13):
- RALGPS2 (Ral GEF with PH domain and SH3 binding motif 2)
- ADAM10 (ADAM metallopeptidase domain 10)
- GSK3B (glycogen synthase kinase 3 beta)
- GSK3A (glycogen synthase kinase 3 alpha)
- UNC5C (unc-5 netrin receptor C)
- PPP5C (protein phosphatase 5 catalytic subunit)
- ABCA7 (ATP binding cassette subfamily A member 7)
- MT-ND2 (mitochondrially encoded NADH dehydrogenase 2)
- MT-ND1 (mitochondrially encoded NADH dehydrogenase 1)
- DBN1 (drebrin 1)
- SORL1 (sortilin related receptor 1)
- TREM2 (triggering receptor expressed on myeloid cells 2)
- TM2D3 (TM2 domain containing 3)

Genes annotated directly: confidence 5, MedlinePlus (4):
- CHMP2B (charged multivesicular body protein 2B)
- GBA1 (glucosylceramidase beta 1)
- GRN (granulin precursor)
- SNCB (synuclein beta)

Genes annotated directly: confidence 4, AmyCo (8):
CLU, IL6, CST3, APCS, CTSB, SERPINA3, A2M, HSPG2
